Organism: Homo sapiens
Source: Enrichr library HuBMAP ASCTplusB augmented 2022
Set type: marker genes of a cell type
Resource: https://hubmapconsortium.github.io/ccf-asct-reporter/

Genes (102):
AASS, ABCA1, ADAMTS9, AGAP1, ALMS1, ANKRD6, ARMH4, ARNT2, ARRDC4, ATF7IP, BBS9, C5, CARF, CASTOR3P, CDH11, CEP85L, CLASP2, COLGALT2, CREB5, DCLK2, DENND2A, DIP2C, DIXDC1, DNAH10, DPY19L2,
DTNA, EFR3B, FAM169A, FAT1, FRMD5, FSD1L, GAB1, GPC6, ID4, ITGB8, JAKMIP2, KIF1B, KIF2A, KMT2C, LRCH2, LRRC49, MACF1, MATCAP2, MBOAT2, MDH1B, MEGF10, MEGF11, NAV1, NLGN1, PARD3B,
PCDH18, PCDHB10, PCDHB12, PCDHB14, PCDHB15, PCDHB5, PCDHB6, PCDHB7, PCDHGC4, PDE4DIP, PDGFRA, PGAP1, PLEKHG1, PPP2R3A, PTPN13, PYGO1, RALGPS1, RND2, RNF144A, ROBO1, RP3-403A15.5, RUFY3, SEMA5A, SERINC5, SHC4,
SLC4A8, SOX5, SPAG9, SPATA6, STK32A, SWT1, TECTA, TET1, THBS4, TMTC2, TNKS, TRIM2, TRPS1, VCAN, WDR17, WNK3, ZBTB37, ZC3H12C, ZNF287, ZNF292, ZNF462, ZNF532, ZNF608, ZNF624, ZNF649,
ZNF81, ZSWIM5

Gene set: Oligo L2-6 OPALIN FTH1P3 - Brain
